Organism: Homo sapiens
Source: Enrichr library Virus-Host PPI P-HIPSTer 2020
Set type: human proteins that interact, or are predicted to interact, with a virus or viral protein
Resource: http://phipster.org/

Genes (35):
- AFG2B (AAA ATPase AFG2B)
- ARRB2 (arrestin beta 2)
- ATAD1 (ATPase family AAA domain containing 1)
- ATAD3A (ATPase family AAA domain containing 3A)
- ATM (ATM serine/threonine kinase)
- BCS1L (BCS1 ubiquinol-cytochrome c reductase complex chaperone)
- BRCA1 (BRCA1 DNA repair associated)
- ELAVL1 (ELAV like RNA binding protein 1)
- FIGNL1 (fidgetin like 1)
- FN1 (fibronectin 1)
- GRB2 (growth factor receptor bound protein 2)
- KATNAL2 (katanin catalytic subunit A1 like 2)
- PFAS (phosphoribosylformylglycinamidine synthase)
- PSMC3 (proteasome 26S subunit, ATPase 3)
- PSMC4 (proteasome 26S subunit, ATPase 4)
- PSMC6 (proteasome 26S subunit, ATPase 6)
- RB1 (RB transcriptional corepressor 1)
- RBL1 (RB transcriptional corepressor like 1)
- RBL2 (RB transcriptional corepressor like 2)
- SFN (stratifin)
- SRC (SRC proto-oncogene, non-receptor tyrosine kinase)
- STAT1 (signal transducer and activator of transcription 1)
- STAT3 (signal transducer and activator of transcription 3)
- TAP2 (transporter 2, ATP binding cassette subfamily B member)
- TERF1 (telomeric repeat binding factor 1)
- TERF2 (telomeric repeat binding factor 2)
- TK1 (thymidine kinase 1)
- VCP (valosin containing protein)
- YME1L1 (YME1 like 1 ATPase)
- YWHAB (tyrosine 3-monooxygenase/tryptophan 5-monooxygenase activation protein beta)
- YWHAE (tyrosine 3-monooxygenase/tryptophan 5-monooxygenase activation protein epsilon)
- YWHAG (tyrosine 3-monooxygenase/tryptophan 5-monooxygenase activation protein gamma)
- YWHAH (tyrosine 3-monooxygenase/tryptophan 5-monooxygenase activation protein eta)
- YWHAQ (tyrosine 3-monooxygenase/tryptophan 5-monooxygenase activation protein theta)
- YWHAZ (tyrosine 3-monooxygenase/tryptophan 5-monooxygenase activation protein zeta)

Gene list: Human rhinovirus A38 2C
